Organism: Drosophila melanogaster
Source: FlyBase gene groups

Members (5):
- Axs (Abnormal X segregation)
- CG10353 (uncharacterized protein)
- CG6938 (uncharacterized protein)
- subdued (subdued)
- wwk (white walker)

Gene group: Anoctamins (ANO)
Identifier: FBgg0000555
Parent terms: subgroup of Calcium-activated chloride channel subunits (CACC)
